Set: FOXG1
Species: Homo sapiens
Database: Harmonizome dataset Pathway Commons Protein-Protein Interactions
Description: forkhead box G1. This locus encodes a member of the forked-head transcription factor family. The encoded protein, which functions as a repressor, may play a role in brain development. Mutations at this locus have been associated with Rett syndrome. [provided by RefSeq, Feb 2012] (NCBI Entrez Gene Database, 2290)
Link: http://www.ncbi.nlm.nih.gov/gene/2290
Set type: interacting protein
Association: protein-protein associations from low-throughput or high-throughput protein-protein interaction data
Measurement: association by data aggregation

Genes (19):
HDAC1, SMAD2, AKT1, TLE1, HES1, FOXH1, EEF1G, FOXO4, APOE, TLE3, SMAD3, SMAD1, FOXO1, CSNK1A1, FOXO3, KDM5B, SMAD4, GDF9, TRAF6
